Disease: Gingival Overgrowth
Species: Homo sapiens
Database: DisGeNET, all sources
UMLS: C0376480
Class: Finding

Score 0.3 or more (1):
KCNK4

Score 0.1 to 0.3 (99):
AGA ATP6V1B2 KIF1A C1R C1S COL3A1 DHCR7 DVL1 DVL3 ELN FGF3 FGFR2 FZD2 GLB1 GNAQ GTF2I GUSB IDUA INSR KCNH1 KCNJ6 LBR LIMK1 MAN2B1 MGAT2
MMP2 MMP14 MT-CO1 MT-CO2 MT-CO3 MT-ND1 MT-ND4 MT-ND5 MT-ND6 MT-TF MT-TH MT-TL1 MT-TQ MT-TS1 MT-TS2 MT-TW NFIX NPM1 ROR2 NUMA1 PIGA PLAGL1 PLG PML PRKAR1A
RARA REST RET RFC2 RMRP SC5D SCN8A SOS1 STAT3 STAT5B CLIP2 WNT5A ZBTB16 AIMP2 USP9X CNTNAP1 BAZ1B ZNHIT3 ADAMTS3 ADAMTS2 GTF2IRD1 ABCC9 CD96 EMC1 ABCA5
PIGN SLC17A5 TBL2 OSTM1 RIN2 TMCO1 FAM20A BCOR SLC29A3 FAM20C HYMAI TBC1D24 NXN NABP1 FAT4 TBL1XR1 FIP1L1 TBCK PIGS ANTXR2 CCBE1 VPS13B SH3PXD2B IRF2BP2
